# embryonic cleavage

Organism: Homo sapiens
Source: miEAA, miRPathDB GO Biological process mature

microRNAs (2):
hsa-miR-203a-3p, hsa-miR-1226-3p
